# TMEM87A

Organism: Homo sapiens
Source: Enrichr library BioPlex 2017
Set type: proteins that physically interact with the named protein or belong to its complex
Resource: http://bioplex.hms.harvard.edu/

Genes (13):
- BTNL8 (butyrophilin like 8)
- ERAP1 (endoplasmic reticulum aminopeptidase 1)
- ERGIC3 (ERGIC and golgi 3)
- GLRA2 (glycine receptor alpha 2)
- IPPK (inositol-pentakisphosphate 2-kinase)
- LPAR1 (lysophosphatidic acid receptor 1)
- SCN3B (sodium voltage-gated channel beta subunit 3)
- SLC22A9 (solute carrier family 22 member 9)
- SLC9A6 (solute carrier family 9 member A6)
- SNX1 (sorting nexin 1)
- SYP (synaptophysin)
- TSPAN5 (tetraspanin 5)
- UPK1A (uroplakin 1A)
